Bovine respiratory syncytial virus strain 127: curated Gene Ontology annotations
Source: UniProt-GOA
Evidence codes: ISS sequence or structural similarity

extracellular region (cellular component, GO:0005576)
- G (Major surface glycoprotein G): located in, ISS

host cell plasma membrane (cellular component, GO:0020002)
- G: located in, ISS

virion membrane (cellular component, GO:0055036)
- G: located in, ISS
